# Driver genes in PAST

Organism: Homo sapiens
Source: IntOGen compendium of mutational cancer drivers

Drivers (42):
- ARID1A (AT-rich interaction domain 1A): loss of function, (1% of 439 samples, OTHER_WGS_PBCA_DE_PIA)
- ARID1B (AT-rich interaction domain 1B): loss of function, (1% of 439 samples, OTHER_WGS_PBCA_DE_PIA)
- ARID2 (AT-rich interaction domain 2): loss of function, (1% of 439 samples, OTHER_WGS_PBCA_DE_PIA)
- ASXL1 (ASXL transcriptional regulator 1): loss of function, (1% of 439 samples, OTHER_WGS_PBCA_DE_PIA)
- ATRX (ATRX chromatin remodeler): loss of function, (2% of 439 samples, OTHER_WGS_PBCA_DE_PIA)
- BCOR (BCL6 corepressor): loss of function, (2% of 439 samples, OTHER_WGS_PBCA_DE_PIA)
- BRAF (B-Raf proto-oncogene, serine/threonine kinase): activating, (6% of 89 samples, PCAWG_WGS_CNS_PILOASTRO); (2% of 439 samples, OTHER_WGS_PBCA_DE_PIA); 1 more
- CREBBP (CREB binding lysine acetyltransferase): loss of function, (2% of 439 samples, OTHER_WGS_PBCA_DE_PIA)
- CTNNB1 (catenin beta 1): activating, (6% of 439 samples, OTHER_WGS_PBCA_DE_PIA)
- DDX3X (DEAD-box helicase 3 X-linked): activating, (8% of 439 samples, OTHER_WGS_PBCA_DE_PIA)
- EGFR (epidermal growth factor receptor): activating, (1% of 439 samples, OTHER_WGS_PBCA_DE_PIA)
- FAM174B (family with sequence similarity 174 member B): activating, (2% of 439 samples, OTHER_WGS_PBCA_DE_PIA)
- FBXW7 (F-box and WD repeat domain containing 7): loss of function, (2% of 439 samples, OTHER_WGS_PBCA_DE_PIA)
- FGFR1 (fibroblast growth factor receptor 1): activating, (6% of 89 samples, PCAWG_WGS_CNS_PILOASTRO); (1% of 439 samples, OTHER_WGS_PBCA_DE_PIA); 1 more
- H3-3A (H3.3 histone A): activating, (5% of 439 samples, OTHER_WGS_PBCA_DE_PIA)
- IDH1 (isocitrate dehydrogenase (NADP(+)) 1): activating, (2% of 439 samples, OTHER_WGS_PBCA_DE_PIA)
- KDM3B (lysine demethylase 3B): loss of function, (1% of 439 samples, OTHER_WGS_PBCA_DE_PIA)
- KDM6A (lysine demethylase 6A): loss of function, (2% of 439 samples, OTHER_WGS_PBCA_DE_PIA)
- KMT2C (lysine methyltransferase 2C): loss of function, (3% of 439 samples, OTHER_WGS_PBCA_DE_PIA)
- KMT2D (lysine methyltransferase 2D): loss of function, (3% of 439 samples, OTHER_WGS_PBCA_DE_PIA)
- KRAS (KRas proto-oncogene, GTPase): activating, (2% of 89 samples, PCAWG_WGS_CNS_PILOASTRO); (1% of 439 samples, OTHER_WGS_PBCA_DE_PIA)
- LATS2 (large tumor suppressor kinase 2): activating, (1% of 439 samples, OTHER_WGS_PBCA_DE_PIA)
- LDB1 (LIM domain binding 1): loss of function, (1% of 439 samples, OTHER_WGS_PBCA_DE_PIA)
- MAX (MYC associated transcriptional regulator X): activating, (1% of 439 samples, OTHER_WGS_PBCA_DE_PIA)
- MYCN (MYCN proto-oncogene, bHLH transcription factor): activating, (1% of 439 samples, OTHER_WGS_PBCA_DE_PIA)
- NF1 (neurofibromin 1): loss of function, (3% of 89 samples, PCAWG_WGS_CNS_PILOASTRO); (2% of 439 samples, OTHER_WGS_PBCA_DE_PIA)
- NSD1 (nuclear receptor binding SET domain protein 1): activating, (1% of 439 samples, OTHER_WGS_PBCA_DE_PIA)
- PDGFRA (platelet derived growth factor receptor alpha): activating, (1% of 439 samples, OTHER_WGS_PBCA_DE_PIA)
- PIK3CA (phosphatidylinositol-4,5-bisphosphate 3-kinase catalytic subunit alpha): activating, (3% of 439 samples, OTHER_WGS_PBCA_DE_PIA)
- PPM1D (protein phosphatase, Mg2+/Mn2+ dependent 1D): loss of function, (1% of 439 samples, OTHER_WGS_PBCA_DE_PIA)
- PRKAR1A (protein kinase cAMP-dependent type I regulatory subunit alpha): activating, (2% of 439 samples, OTHER_WGS_PBCA_DE_PIA)
- PTCH1 (patched 1): loss of function, (5% of 439 samples, OTHER_WGS_PBCA_DE_PIA)
- PTEN (phosphatase and tensin homolog): activating, (2% of 439 samples, OTHER_WGS_PBCA_DE_PIA)
- PTPN11 (protein tyrosine phosphatase non-receptor type 11): activating, (2% of 89 samples, PCAWG_WGS_CNS_PILOASTRO); (1% of 439 samples, OTHER_WGS_PBCA_DE_PIA); 1 more
- SETD2 (SET domain containing 2, histone lysine methyltransferase): loss of function, (2% of 89 samples, PCAWG_WGS_CNS_PILOASTRO); (1% of 439 samples, OTHER_WGS_PBCA_DE_PIA); 1 more
- SMARCA4 (SWI/SNF related BAF chromatin remodeling complex subunit ATPase 4): activating, (3% of 439 samples, OTHER_WGS_PBCA_DE_PIA)
- SMARCB1 (SWI/SNF related BAF chromatin remodeling complex subunit B1): activating, (0% of 439 samples, OTHER_WGS_PBCA_DE_PIA)
- SMO (smoothened, frizzled class receptor): activating, (2% of 439 samples, OTHER_WGS_PBCA_DE_PIA)
- STAG2 (STAG2 cohesin complex component): loss of function, (1% of 439 samples, OTHER_WGS_PBCA_DE_PIA)
- SUFU (SUFU negative regulator of hedgehog signaling): loss of function, (0% of 439 samples, OTHER_WGS_PBCA_DE_PIA)
- TCF4 (transcription factor 4): loss of function, (1% of 439 samples, OTHER_WGS_PBCA_DE_PIA)
- TP53 (tumor protein p53): loss of function, (8% of 439 samples, OTHER_WGS_PBCA_DE_PIA)

Parent terms: is a Cancer driver genes, all tumour types
